Organism: Homo sapiens
Source: Enrichr library Rummagene signatures
Set type: gene sets mined from supplementary tables of open-access papers
Resource: https://rummagene.com/

Labelled down (52):
IRF7, MAN2B1, MECP2, MED1, MNT, MSX2, NFKBIL1, NFYC, NPNT, NR1H4, NSD3, OTUD7B, PINK1, PLA2G10, POU6F2, PRKRA, PRRX1, PSMB10, PSMD7, PTPN22, RAB6A, RAB6C, RAB6D, RALA, REL,
RNF144A, RPS2, RUNX1, SAFB, SFPQ, SFRP5, SKP1, SLC4A2, SMAD1, SMAD6, SMARCC1, SMO, SNCA, SPOP, SREBF2, SRPK1, SRSF9, SUPT4H1, TAF11, TCF3, TNIP1, TRPV4, USP11, VPS72, WDR1,
WWC1, ZNF207

Set: PMC6547541-13059 2019 1713 MOESM2 ESM.xlsx-Betw DN-Unnamed 64
Study: PMC6547541
